Disease: Nervous System Trauma
Species: Homo sapiens
Database: Rat Genome Database disease ontology annotations
Description: Traumatic injuries to the brain, cranial nerves, spinal cord, autonomic nervous system, or neuromuscular system, including iatrogenic injuries induced by surgical procedures.
Identifier: DOID:9006062
Synonyms: axonotmeses; Axonotmesis; Craniocervical Injuries; Craniocervical Injury; Nervous System Injuries; Nervous System Injury
Parent terms: is a nervous system disease; is a Wounds and Injuries
Child terms with annotated genes: Spinal Cord Injuries (293); Peripheral Nerve Injuries (43); Cerebrovascular Trauma (73); Craniocerebral Trauma (378)
Further genes annotated only to more specific terms: 611
Evidence codes: EXP inferred from experiment; ISO sequence orthology

Genes annotated directly (5):
- GRIN2B (glutamate ionotropic receptor NMDA type subunit 2B): ISO PMID:20079352
- NOS1 (nitric oxide synthase 1): EXP from CTD PMID:10531423
- P2RX3 (purinergic receptor P2X 3): EXP from CTD PMID:24136739
- SPP1 (secreted phosphoprotein 1): ISO PMID:15625076
- STAT1 (signal transducer and activator of transcription 1): ISO PMID:17097800
